Organism: Homo sapiens
Source: Harmonizome dataset Pathway Commons Protein-Protein Interactions
Set type: interacting protein
Association: protein-protein associations from low-throughput or high-throughput protein-protein interaction data
Measurement: association by data aggregation

Genes (5):
- VIPR1 (vasoactive intestinal peptide receptor 1)
- SCTR (secretin receptor)
- MEP1B (meprin A subunit beta)
- MEP1A (meprin A subunit alpha)
- UBC (ubiquitin C)

Set: SCT
secretin. Secretin belongs to the glucagon family. This protein is an endocrine hormone and its major site of production is the endocrine S cells located in the proximal small intestinal mucosa. The release of active secretin is stimulated by either fatty acids or an acidic pH in the duodenum. This hormone stimulates the secretion of bicarbonate-rich pancreatic fluids and has also been shown to regulate the growth and development of the stomach, small intestine, and pancreas. Secretin deficiency has been implicated in autistic syndrome, suggesting that the hormone could have a neuroendocrine function in addition to its role in digestion. [provided by RefSeq, Jul 2008] (NCBI Entrez Gene Database, 6343)
Link: http://www.ncbi.nlm.nih.gov/gene/6343
